Organism: Homo sapiens
Source: Enrichr library Rummagene transcription factors
Set type: gene sets mined from supplementary tables of open-access papers
Resource: https://rummagene.com/

Genes (138):
ACTA1, ALAD, ALDOA, ANXA1, APAF1, APC, ARHGEF11, ARNT, ARPC4, BCL2, BIRC8, BORCS8-MEF2B, C1S, C5, C6, CALM2, CAMK1G, CAMK2A, CAMK2D, CASP7, CASP8, CCR2, CD28, CD3D, CD3E,
CDC25C, CDK2, CDK7, CDKN1B, CDKN2A, CHRNG, CHUK, COL4A1, COL4A2, COL4A4, CPT1A, CR1, CR1L, CSNK1A1, CUL1, CYTH1, DBH, EGFR, EIF1, EIF2S1, EIF2S2, EIF2S3, EIF2S3B, ELP1, EP300,
EPO, EPS15, ERBB3, F2, F2R, FADD, FAS, FGB, FLT3, GABRA6, GNB1, GRIN2B, GSK3A, GSK3B, HMGB2, HRAS, IGF1, IKBKB, IL12B, IL12RB2, IL13, IL18, IL2RG, IL3, IL4,
IL7, IRF9, ITGA1, ITGAL, ITGB1, KPNB1, LDHA, LTA, MAP2K2, MAP2K3, MAP3K1, MAP3K7, MAP4K2, MAPK14, MAPK8, MAPT, MAX, MCM6, MEF2B, MRE11, NCOR1, NFATC4, NPPA, PDPK1, PDPK2P,
PECAM1, PGK1, PLCB1, PPP1CA, PPP1R12B, PPP2R2D, PRKACB, PRKAR1A, PRKAR2A, PRKAR2B, PRKCA, PRKCB, PSMD12, PTK2, RAB2A, RAF1, RAP1B, RAP1BL, RARA, RELA, REN, SDHB, SHC1, SNCAIP, SOD3,
SPHKAP, STAT1, STAT2, STAT3, SUCLA2, TNF, TRB, TRBC1, TRBC2, TREH, TXLNA, XDH, XIAP

Gene set: PMC5094973-oncotarget-07-35932-s004.xlsx-c2 Cp Biocarta V4 0 symbols-RELA RELA
Study: PMC5094973
